microRNA set: mir-1468
Organism: Sus scrofa
Source: miEAA, miRBase Family precursor

microRNAs (1):
- ssc-mir-1468
